# fermentative growth: absent (glucose)

Organism: Saccharomyces cerevisiae S288C
Source: Saccharomyces Genome Database phenotype annotations

Genes whose perturbation gives this phenotype (1):
- PGI1 (glucose-6-phosphate isomerase): unspecified, classical genetics, unable to ferment glucose PMID:378952

Parent terms: is a fermentative growth: absent
